# MHC class I protein complex binding

Organism: Mus musculus
Source: Gene Ontology annotations
Aspect: molecular function
Evidence codes: IBA biological aspect of ancestor; IDA direct assay; IEA electronic annotation; IPI physical interaction; ISO sequence orthology

Binding to a class I major histocompatibility complex.

Genes annotated directly (8):
- Tapbp (TAP binding protein): enables, IBA
- Klrd1 (killer cell lectin-like receptor, subfamily D, member 1): enables, IEA; ISO
- Klrc2 (killer cell lectin-like receptor subfamily C, member 2): enables, IEA; ISO
- Klrc3 (killer cell lectin-like receptor subfamily C, member 3): enables, IEA
- Cd8a (CD8 subunit alpha): enables, ISO
- Klrc1 (killer cell lectin-like receptor subfamily C, member 1): enables, IEA; ISO
- Tapbpl (TAP binding protein-like): enables, IBA; IEA; ISO
- Cd160 (CD160 antigen): enables, IDA PMID:16177084

Complexes and other annotated entities (2):
- CD8alpha-alpha complex: enables, IPI PMID:22081144
- CD8alpha-beta complex: enables, IPI PMID:22081144

Identifier: GO:0023024
Parent terms: is a MHC protein complex binding
